sodium channel activity
Canis lupus familiaris, Gene Ontology annotations

Enables the energy-independent facilitated diffusion of a sodium ion through a transmembrane aqueous pore or channel.

Identifier: GO:0005272
Parent terms: is a monoatomic cation channel activity; is a sodium ion transmembrane transporter activity
Child terms with annotated genes: voltage-gated sodium channel activity (21); ligand-gated sodium channel activity (15); bile acid-gated sodium channel activity (1)
Aspect: molecular function
Evidence codes: IBA biological aspect of ancestor; IEA electronic annotation

Genes annotated directly (5):
- PKD2L1 (polycystin 2 like 1, transient receptor potential cation channel): enables, IBA; IEA
- SCNN1B (sodium channel epithelial 1 subunit beta): contributes to, IEA | enables, IEA
- SCN7A (sodium voltage-gated channel alpha subunit 7): enables, IBA; IEA
- SCNN1A (sodium channel epithelial 1 subunit alpha): contributes to, IEA | enables, IEA
- SCNN1G (sodium channel epithelial 1 subunit gamma): contributes to, IEA | enables, IEA

Genes annotated directly: enables, IEA (14):
ASIC1, ASIC2, ASIC3, ASIC4, ASIC5, KCNK3, KCNK9, MCOLN1, MCOLN3, PKD2, SCNN1D, SLC4A11, TRPM5, TRPV3

Further genes annotated to more specific terms (24):
- CACNA1B (calcium voltage-gated channel subunit alpha1 B)
- CACNA1I (calcium voltage-gated channel subunit alpha1 I)
- GRIK2 (glutamate ionotropic receptor kainate type subunit 2)
- GRIK3 (glutamate ionotropic receptor kainate type subunit 3)
- GRIK5 (glutamate ionotropic receptor kainate type subunit 5)
- GRIN1 (glutamate ionotropic receptor NMDA type subunit 1)
- HCN1 (hyperpolarization activated cyclic nucleotide gated potassium channel 1)
- HCN2 (hyperpolarization activated cyclic nucleotide gated potassium and sodium channel 2)
- HCN3 (hyperpolarization activated cyclic nucleotide gated potassium channel 3)
- HCN4 (hyperpolarization activated cyclic nucleotide gated potassium channel 4)
- SCN10A (sodium voltage-gated channel alpha subunit 10)
- SCN11A (sodium voltage-gated channel alpha subunit 11)
- SCN1A (sodium voltage-gated channel alpha subunit 1)
- SCN2A (sodium voltage-gated channel alpha subunit 2)
- SCN2B (sodium voltage-gated channel beta subunit 2)
- SCN3A (sodium voltage-gated channel alpha subunit 3)
- SCN3B (sodium voltage-gated channel beta subunit 3)
- SCN4A (sodium voltage-gated channel alpha subunit 4)
- SCN5A (sodium voltage-gated channel alpha subunit 5)
- SCN8A (sodium voltage-gated channel alpha subunit 8)
- SCN9A (sodium voltage-gated channel alpha subunit 9)
- TPC3 (two pore segment channel 3)
- TPCN1 (two pore segment channel 1)
- TPCN2 (two pore segment channel 2)
